# Left main coronary artery disease

Organism: Homo sapiens
Source: DisGeNET, all sources
Class: Disease or Syndrome

Score below 0.1, mostly text-mined (17):
- SERPINA5 (serpin family A member 5)
- BRCA1 (BRCA1 DNA repair associated)
- CETP (cholesteryl ester transfer protein)
- CRP (C-reactive protein)
- IL6R (interleukin 6 receptor)
- LPA (lipoprotein(a))
- LSAMP (limbic system associated membrane protein)
- MT-CO2 (mitochondrially encoded cytochrome c oxidase II)
- PTGIS (prostaglandin I2 synthase)
- PTGS2 (prostaglandin-endoperoxide synthase 2)
- TP53 (tumor protein p53)
- PDLIM5 (PDZ and LIM domain 5)
- DIANPH
- MIR126 (microRNA 126)
- MIR182 (microRNA 182)
- MIR5187 (microRNA 5187)
- MTCO2P12 (MT-CO2 pseudogene 12)

UMLS: C1299433
